microRNA set: RNA polymerase II transcription repressor complex (GO:0090571)
Species: Rattus norvegicus
Database: miEAA, GO Annotations indirect mature

microRNAs (4):
- rno-let-7a-5p
- rno-miR-132-3p
- rno-miR-18a-5p
- rno-miR-212-3p
